Organism: Homo sapiens
Source: ChEA3 tissue library, osteoblast
Content: genes co-expressed with the factor in samples of this tissue

Co-expressed genes (300):
TBR1, RP11-350G24.2, ABC7-42418200C9.1, ELAVL3, HMGN1P14, AC004386.4, OPRK1, MSI1, MINAR2, GRIA4, AC008686.1, LRTM1, CDH19, FGF8, DPP6, HNF1B, MTHFD2P1, RP11-43P5.1, ADAMTS18, GCM1, FFAR2, RPGRIP1, GRM3, PPM1N, IFNL3P1,
RP11-93O17.2, OR8B5P, RPS3AP46, EEF1A1P31, FABP5P3, SCUBE1, NOVA1, SLC25A48, NIFKP4, LILRB1, KLLN, RP11-113I24.1, NMUR2, EFR3B, IL1RAPL1, AC073055.2, CELF4, CHST5, UBTFL9, RP11-529A4.4, AC091493.1, SLC45A2, SIX3, AC009237.17, AC009238.7,
ADAMDEC1, FAM110D, ALG1L14P, APOOP4, ARF4P4, B4GALNT2P1, BNIP3P23, CCNHP1, CFTRP1, CTD-2049O17.1, MRPS35P2, MTCYBP11, OR2L6P, OR2V1, OR5H7P, RBM48P1, RP11-210L7.1, RP11-265D20.1, RP11-342A23.1, RP11-585K6.2, RP11-856M7.7, AC063979.1, ASH2LP1, NDUFS5P2, OR13C5,
RP11-325O24.1, RP11-440D17.2, TFEC, ANKS1B, IL36B, CFL1P7, CTD-2309H9.4, GSTA11P, QTRT1P1, RP11-790I12.4, TRBV24OR9-2, OOSP1, AC018512.1, CLEC19A, DCDC2C, AC018892.3, TRBV30, CUBNP2, SPRR2A, IL36RN, GPR35, C3orf85, SPANXN3, MORC1, RP13-977E11.1,
MEMO1P4, PGAM1P1, RAP1GAP, AC009518.3, OR9I2P, HTR2C, GUCA1C, SOX17, CNOT4P1, RP11-419M24.4, ADRB1, RP11-383B24.3, SIGLEC9, HSPD1P14, RP11-84O12.3, OOSP2, FBXL16, RALA, PNLIPRP3, ATP8A2, CYLC1, MTATP6P31, OR4C15, RP11-131O15.2, RP11-407A16.1,
SERPINA9, BCDIN3D, MTND4P5, MTHFD2P3, RP11-261B23.1, VDAC1P10, P2RY13, KCNA3, IL36A, CYP11B2, TRIM51HP, RP11-299H22.3, RP11-747H12.1, RP1-253B10.1, CEACAMP7, MTCO3P24, TEDDM1, CXCL9, SCG2, UTS2, DIRC1, RRAGD, AKR1C5P, CEACAMP10, LRRN3,
SMCO3, CTTNBP2, RP11-521D12.4, ZPR1P1, NAP1L2, TM4SF19, CTD-2320J21.1, SUPT20HL2, ODAPH, THEM7P, RPSAP34, RP11-241F15.9, AC010731.4, LCP1, RPL17P12, PPFIA3, KCTD4, CELF5, RP11-93L14.1, IMMP1LP2, SOD1P3, SOD1P2, SERPINA12, P2RY1, CCDC175,
RP11-151H2.1, RP11-628J14.1, MOSPD1, OR4A16, SLCO2B1, SERPINB2, NR3C2, CDHR1, KIF1A, CRB1, KRTAP2-4, HCN4, ENTHD1, USP27X, RP11-109G23.1, ANKRD34B, AC023347.2, MUC7, MTCO1P12, FTH1P6, GIPC2, CCRL2, VIPR1, FRG2MP, DDX39BP2,
RP3-455H14.1, AC073135.7, SEPTIN14P13, SEPTIN14P3, SEPT14P9, CTD-2028E8.1, SIGLEC6, STOX2, HAO1, HS3ST2, RP11-178H8.3, NALF2, AC073387.2, RP11-126O22.5, PCDH17, SIGLEC18P, MPZL3, CTD-2285G11.1, PSG2, LL0XNC01-131B10.2, OR13G1, RP1-34L19.1, COL6A6, DBX1, PPP2R2C,
HMGB3P8, PNMA6A, PHEX, SCIN, NPTXR, RXFP3, PNPLA3, PAX5, FAM174B, RHOXF2B, SEZ6, RGS3, GPR27, NXNP1, RPL39P34, RSL24D1P9, ATP6V0E1, P2RY10, PCDHA13, DTX1, RP1-97D16.1, SULT1A1, SLC25A3P1, GPR85, KCTD8,
TRIM45, MIR9-1HG, FOLR3, HSF2BP, AC007679.1, EPHX4, MS4A2, ATP6V1H, SPRING1, SC5D, RP11-564P9.1, RP11-72M10.4, SLC17A6, CEACAMP11, NRK, ABCB10P4, GNAT3, CYB561A3, AC002429.5, DNAH5, KCNA2, PANX2, NANOGP7, SDK2, CH507-42P11.2,
HMGN1P18, H3C4, UBXN10, SCAMP5, RNF128, ADCY5, CENPVL1, RP11-141O19.1, FRG2KP, PAK5, RP5-928E24.4, SLC44A5, SLC22A9, DUSP3, CPEB1, UBTFL11, HDAC9, NOVA2, ARL8B, HORMAD2, PCLO, LACTB, EIF3EP2, M6PR, LIPA

Transcription factor: FOXB1 (forkhead box B1)
